acquired thermotolerance variant
Caenorhabditis elegans, WormBase phenotype annotations

Animals are altered in their capacity to survive a normally lethal temperature treatment as a consequence of pretreatment at an elevated but sublethal temperature.

Identifier: WBPhenotype:0002138
Parent terms: is a organism temperature response variant

Genes whose perturbation gives this phenotype (2):
- dcr-1 (Death-promoting deoxyribonuclease): (allele) WBPaper00040849; (RNAi) WBPaper00040849
- hsf-1 (Heat shock transcription factor hsf-1): (allele) WBPaper00040849
